GO term: cerebroside transfer activity
Species: Canis lupus familiaris
Database: Gene Ontology annotations
Description: Directly binding to a cerebroside and delivering it either to an acceptor molecule or to a specific location.
Identifier: GO:0140340
Synonyms: cerebroside carrier activity
Parent terms: is a glycolipid transfer activity; is a ceramide transfer activity
Aspect: molecular function
Evidence codes: IEA electronic annotation

Genes annotated directly (1):
- PLEKHA8 (pleckstrin homology domain containing A8): enables, IEA
